Organism: Homo sapiens
Source: Enrichr library Metabolomics Workbench Metabolites 2022
Set type: enzymes and proteins linked to a metabolite
Resource: https://www.metabolomicsworkbench.org/

Genes (64):
PARS2 ACSL1 TARS2 NT5C1B-RDH14 ACSM4 ACSL5 ACSS3 RARS2 LIG1 LARS2 LIG3 PRPS1 ACSL6 DARS2 MOCS3 WARS2 NADSYN1 VARS2 FARSA NARS2 ACSM1 SLC27A5 ACSL4 HARS2 TPK1
PRPS1L1 ACSM5 APRT EARS2 FARS2 AK2 AK1 ENTPD8 AMPD3 GPHN ADK MARS2 NUDT12 ADSL LIG4 PRPS2 AK3 HLCS ASS1 ENPP1 CARS2 AK5 ACSM2B DPH6 ACSM2A
GMPS FARSB ACSS2 IARS2 SARS2 AMPD1 ASNS SEPHS2 NUDT5 AMPD2 ACSS1 YARS2 ACSL3 PPCS

Set: AMP
